# regulation of protein glycosylation

Organism: Homo sapiens
Source: Harmonizome dataset GO Biological Process Annotations 2015
Set type: biological process

Any process that modulates the frequency, rate or extent of protein glycosylation. Protein glycosylation is the addition of a carbohydrate or carbohydrate derivative unit to a protein amino acid, e.g. the addition of glycan chains to proteins. (Gene Ontology, GO_0060049)

Genes (11):
ACER2, ARFGEF1, CHP1, FKTN, KAT2B, MT3, OGA, RAMP1, SLC51B, TINF2, TMEM59

Link: http://amigo.geneontology.org/amigo/term/GO:0060049
